# seminal clot liquefaction

Organism: Canis lupus familiaris
Source: Gene Ontology annotations
Aspect: biological process
Evidence codes: IEA electronic annotation

The reproductive process in which coagulated semen becomes liquid following ejaculation, allowing the progressive release of motile spermatozoa.

Genes annotated directly (2):
- KLK14 (kallikrein related peptidase 14): involved in, IEA
- SERPINA5 (serpin family A member 5): involved in, IEA

Identifier: GO:0070684
Synonyms: semen liquefaction
Parent terms: is a multicellular organismal reproductive process; part of insemination
